Transcription factor: GRHL3 (grainyhead like transcription factor 3) (part 3 of 3)
Species: Homo sapiens
Database: TFLink, small- and large-scale evidence

Targets, continued:
LIG3, GPR75, BMP1, GNS, B4GALT1, STAT3, EIF5, NKX6-1, SOX8, BBS1, RP9, XRCC6, A1BG, CLK3, PNMA2, NRCAM, MFSD6L, PAX9, FAM219B, PRIMA1, KLHDC8B, TRIP11, CYP2F1, PUM1, ADGRE3,
PPP1R12C, TENT4B, MTCL2, NICN1, EDRF1, SLC25A31, SEMA7A, NEUROG2, ZNF649, MYO9A, NUP43, SLC16A11, SNCAIP, TCTN1, SYNGR3, FAM222A, TBX2, CSNK1A1, FAM133B, UPP2, ISCA1, KIDINS220, SPATA2, IL17RB, CREM,
ZSWIM8, SYT7, GALNT1, DBNL, TRAK2, FBXO38, MOGAT3, FLYWCH2, TDRP, STARD10, ARHGAP20, NPC1L1, SF3A2, SETD6, TMEM160, ZNF329, IER5L, AP4S1, TDRD3, SPECC1, MYBL1, MBD6, ZNHIT2, KLC2, OPLAH,
RUVBL1, HBP1, CHAC1, LEFTY1, SYVN1, PIKFYVE, PRSS57, CIRSR, ZMIZ2, STK33, ACO1, THBS1, COPS7B, COQ8A, ZFAND2B, CD8B2, TPSG1, PIP5K1C, TMEM94, SSC5D, DDIT4, ARID3C, SIX4, JMJD4, FCRLB,
RNF112, TAB2, GREB1, CARD9, PTGR3, CDC42BPB, HYKK, CARHSP1, SLC29A4, LPXN, PPIF, C14orf39, EMC6, MCOLN2, CENPV, BARHL1, PILRB, ARB2A, C1QL3, TOP2B, ZCCHC2, COIL, KDSR, PRTN3, ZDHHC8,
GBGT1, SPATC1, FAM149B1, TSGA10IP, RNF111, C5orf47, DNAJB12, KANSL1, CCDC137, SNAPIN, NWD2, PABPN1, PLAC8, RTN1, TMOD3, NPFFR1, SYT13, DDX1, STRN, KCND2, CCNT2, MTHFSD, TMEM127, ZFP69, CYRIB,
PTPRE, CDKN2A, FEZ2, CPLX1, BRCA2, GLDN, SEPHS1, TET3, DPP3, SRSF3, PRICKLE1, MSI1, MPLKIP, NMRAL1, PAM, FAM180A, SOX30, CADM2, SLC45A3, TANC1, ARHGAP4, ZNF621, ITK, HPCA, RFTN1,
MPC2, GRB14, RPL6, RAB11FIP4, NSMCE4A, RSPH10B, STARD7, ACADVL, MORN3, ERMAP, HAAO, ZSCAN29, PBX3, TESMIN, GUCD1, HAPLN4, CYP11B2, ATP13A4, RWDD2A, RAB5A, MYBBP1A, MPC1L, ARAP2, LGR5, AHCTF1,
TAB1, ASXL1, RINT1, BLTP1, ZNF48, ZNRD2, GPC6, NPC1, CHMP5, TERT, HPCAL1, LRRC8B, PLPP3, ADGRL3, DNAH10, EPHA10, INPP5D, MICB, KAT2B, TMEM229B, M6PR, CENPH, BTG1, CHADL, MLEC,
TMEM268, DNAJB5, CYB5R2, OSBPL10, GALNS, FSTL4, REEP6, LRRC4C, MAP3K6, SARS1, AHDC1, SNAP29, PXDN, BCCIP, GAPVD1, TRIM5, SLC16A1, REEP4, ANKRD36B, NUS1, G2E3, ABCG4, PLD4, RUSC1, COL22A1,
ACSS2, HPN, RMND1, ANO10, NR5A1, EGLN2, UNC5D, GPS1, VEGFA, SMIM14, STKLD1, PLEKHA6, FARS2, ANAPC4, GRB7, PHF10, HTR1B, GABBR2, SGPL1, DUSP4, BACH1, CEBPG, ZNF414, CDC40, FIBCD1,
PEBP4, ALG1L2, SKP1, TAF15, ABHD6, GTF2I, LMTK3, CAPZA2, ODR4, UFD1, ASCL2, DNAAF5, ANKS3, CEP131, ZNF487, AMPH, NFRKB, GPR108, RASGRF1, SPACA6, EEF1AKMT2, KCNA4, TIMM8B, CDK10, ELAVL2,
TMEM210, IKZF3, SRR, MAJIN, TDRD15, PSG8, DHRS4L2, ZNF438, HAS3, THSD4, MYL3, ZNF839, NFYC, PSMB10, KIF9, STX10, PRSS36, AP2M1, THSD7A, VEZF1, DNASE1L2, ELAPOR1, WDFY2, PSTPIP1, HS3ST2,
CSMD2, TTC31, GPAT4, RUBCNL, PRICKLE4, DUSP2, ABCA1, EPB41, BNIP2, ITGA11, ILRUN, SCARF2, CARMIL2, PSKH2, FRAT1, NKD2, G0S2, CENPA, EML6, CYP2B6, RHOD, MAP4K2, ADGRG6, SLC35A3, PHLDA2,
PAX6, UXS1, RPAP2, SLC8A3, SSU72, MARVELD2, ARL8A, CA14, ABCB9, NUTF2, PTPRB, GRIP1, ZFP30, ZNF713, MMD2, BAZ2A, EFS, EML1, CHAMP1, TTC39A, NMU, L1CAM, FBXL14, PDZRN3, PRPSAP1,
ALG11, TYRO3, HSPB7, FBXO3, CYGB, MERTK, TKT, CDIP1, TTLL3, PLPPR3, NOP56, ANKRD13D, TFDP2, CCHCR1, CCS, ZNF891, DENND4A, BMP4, QSOX1, PYCR2, CELSR3, MIMS1, CDC25C, THOC7, IRF6,
PGPEP1, ACOXL, TG, NMUR1, NCOR2, ZNF250, TWIST1, MEIOC, SOWAHC, ATXN1L, NOG, ARHGEF28, IL17RC, DHX33, CCN6, ADM, KISS1R, FTMT, LDB1, PHYKPL, OSBPL6, PPP2R5C, ATP2A2, MRPS5, ZDHHC2,
MTUS1, NEK6, CSRP1, PDK3, MAT1A, ARL6IP1, CACNG6, CCNK, EXOSC1, TNPO2, PLAU, SLC27A1, PKDCC, PTCHD4, PPDPF, KASH5, ARPC2, ATP10D, EFCC1, FHAD1, MAPRE2, PXN, HMG20B, MUC19, GDPD1,
CD63, XRN2, USP45, CNST, DNAJA4, TLN2, CCDC183, RAPH1, MYOD1, MYH10, PTF1A, FANCD2OS, DYNC1LI2, MLLT3, SMG6, ZNF510, LRRTM1, PPP1R3B, SEZ6L2, ANKRD18A, COL9A1, LIN28A, BTBD10, MAL, BORCS8,
WIPF2, PIGV, KLHDC10, DRG1, NFKBIA, JMJD8, PARD6A, HOOK1, ATF4, TRIM52, DENND11, FAM221A, SRD5A1, P2RY11, TRA2B, CCDC185, AK6, DDX59, PLXNB3, TMEM201, MRPL36, COX7A2L, CNNM2, SNUPN, ESPN,
TRMT1, NPC2, DCTN1, MAPT, ADCY6, CPD, BCAN, IRX6, WRNIP1, P3H2, RAI14, SSBP4, CPE, DEDD, MOCOS, ASZ1, COX19, UBE2D3, FOXD3, TM9SF1, PRAME, KCNK15, PCDHA11, MORC1, BOD1,
GRK4, ALG1, PRR23A, TWNK, ENGASE, RABAC1, MARCHF7, SETD3, LGMN, ACBD6, SPHK2, MRAS, SLC25A46, DHRS7, MTURN, PABPC1L, LRP1, NFASC, NDUFS2, TNFAIP1, PITRM1, NLRC3, FBXO41, NADSYN1, SUGP1,
ARHGAP21, TM4SF1, ARPIN, EPO, FGFR1, AGBL1, MBD3L1, KCTD11, ACTL6A, NOSTRIN, FGF3, TCEA2, SLC16A7, TMEM80, HDHD5, SULF2, SLC7A10, SV2C, EIF2D, BCL6B, PWWP2A, HNRNPA0, MLLT1, ZNF77, MMP11,
TCP11L1, PDIA3, PDHX, ACOT11, RSPO1, ARPP19, ASAP1, ZNF461, RNF6, CDK9, ZNF267, TBX4, ADGRG5, CHML, ABI3, CD2AP, ZNF521, PCNX3, NRG2, LASP1, NDUFAF4, ADCK5, UBE2J1, TRIM4, WDR81,
DRGX, TPRG1L, C18orf54, VDAC1, POU4F2, FGR, STX17, IRX2-DT, PLIN2, STRIP1, SLC7A6OS, RNF152, PSME3IP1, CRIP2, PLEKHA8, BLM, SRI, TSPAN17, NOL7, CNGA4, SRSF12, EFTUD2, TP53BP2, LCP1, TRPM6,
NT5C3A, PLSCR4, EEF1AKMT4-ECE2, SURF1, PPIL1, RGPD3, VCP, SLC9B2, RETREG2, PEX14, ADNP2, SMIM17, APBA2, FTH1, CCPG1, CCDC12, ZAP70, FSD1L, STAG1, TFAP4, LNX2, MEGF6, PLEKHB2, GUCA2B, GPR146,
STIP1, TTC38, TOMM20L, ZFAND4, RHOF, HSPB9, MAP3K15, PLXNB2, BASP1, PAX2, RAB5C, RPS6KA1, ING2, MYO15B, DACT2, RMI2, ABTB1, DNAJC2, POU2AF3, PARD3B, PIGH, PAEP, IBA57, CTSA, PRKCZ,
MPP3, NFATC3, PTCHD1, POTEF, NUBPL, STEAP3, GLYATL1, C3orf18, GBX2, IRGQ, APBB1, PCDH8, PCDHA3, SCP2, SLC25A29, FGF12, SLCO4A1, WDR5, KPNA4, MIER2, DTX2, FAM241B, DUSP7, NIPSNAP2, CSF1,
ACO2, GRM4, MED31, IGSF9, NAT14, YBX2, NPLOC4, MIEN1, ESR2, NEO1, LZTS1, UGDH, SEMA6B, RAI1, EXTL3, CSRNP1, HLA-DPA1, PFN1, CASTOR1, NUBP2, FAM78A, CASP7, RPL12, PHF1, ARID4A,
DNM1, PSEN1, PSMD2, ASB6, ATP7B, DVL2, SOCS4, HDHD2, LOXL3, SPSB1, ASPG, TMEM255B, IGF2BP1, UBAP2L, USP11, PNCK, LRRC57, ADARB2, ESPNL, CUL5, CASZ1, ZBTB43, RASA2, SLC33A2, WDCP,
SAMD4B, GGA1, TTC16, SPCS1, ACADM, TAC1, TRIM3, NEK7, MRC2, SPTAN1, IPO11, DISC1, SLC44A3, LMO1, DTNB, SELENOH, PHF7, TBCCD1, NKX1-2, ATP6V1B1, FAM3C, CDC73, ULK1, UBE2O, CTDNEP1,
HSD17B14, IGLV1-36, TXNL1, PLAGL2, CXXC1, MARCHF4, CFAP161, MINAR1, TMEM63B, KIAA0319, ZCCHC7, WBP1, PROS1, RNF144A, TMCC2, CFAP410, BRD9, AOPEP, IMPACT, TPBGL, CALU, MBLAC2, SERTAD4, FABP6, ATP23,
TMEM215, SLC43A3, YIPF4, ARHGAP26, HEXD, CD6, CACNA1D, ADSS1, KIR2DL3, FAM9C, TCP11, SZRD1, CFB, ETNPPL, ISM2, GABARAP, GSTM3, HDLBP, CACNB1, KANSL3, GSTK1, ZC2HC1C, HS1BP3, PVALB, PGRMC2,
LRRC8C, UST, SCARF1, LRRC63, LPAR3, HHIPL2, TMEM171, NIN, NPEPPS, PRR14L, ZNF771, CGNL1, HNRNPF, NAGLU, ASCC2, DCTN2, CALCB, CHST6, GTPBP4, NDUFB8, RC3H1, TNFRSF11B, SLC12A6, TAX1BP3, DUSP9,
TRAF4, SHE, JPH3, RASSF4, CCDC194, PTPRR, CTHRC1, AEBP2, ZNF346, ACHE, CHODL, TEKT1, COX4I2, ROCK1, COL7A1, C22orf46P, MAML1, AFF3, SEMA6D, TRNT1, DNMT3A, MAP3K9, IDH3A, NATD1, IKZF5,
CACNG2, TRIB1, HEXIM2, CMC1, EIF2B3, TRH, SUSD5, IFRD2, MAK16, ATP6V0B, SMIM1, CTDSPL2, TERF2, TEFM, ANAPC16, SLC7A6, FAM151B, WNT6, FRS2, SHANK2, ARFGEF2, MAN2A2, MATCAP1, NANP, OLFM1,
IKBIP, MIPEP, ANXA11, MIEF2, UBE2F-SCLY, IFT140, TTC21A, PYCR3, GPR156, SIX2, NTHL1, MST1, KLF17, CBFB, KBTBD3, GPR139, CLTC, ANXA6, KIF27, SH3RF1, RNF32, FAM234B, CLDND1, EDARADD, HSD11B1L,
CYP39A1, ZSCAN18, RABEP1, RIPOR1, SV2A, OTUD1, THRAP3, SLIT1, SRSF7, CD7, SDF4, ACYP1, LRAT, TUBGCP6, MLLT6, RAB14, TLL1, ULK3, ZNF501, ETS1, BBC3, HEATR4, RWDD4, RABIF, ABLIM2,
KAT7, MCTP1, KCTD21, CLEC2L, RSRP1, PDCD5, NFU1, NDUFA2, DPH1, FLT3LG, SIL1, LRRC37B, ARMC3, ANKRD11, FAM131A, H2AC20, PYY, POPDC3, CCDC150, SLC25A28, DYNC1H1, NAV2, PPP1R26, MAP4K4, TACC2,
BCAR1, ICMT, SMIM12, IVNS1ABP, GPN2, SEC61A2, NRSN1, LCK, SLK, C18orf63, PHYH, NSUN4, NDUFA12, UQCC2, DAW1, ITSN1, ISCA2, CAMK2N2, API5, ZSWIM4, WNK4, PLSCR3, DDHD2, EED, RNF212,
EVC2, LUC7L3, C21orf58, CCND1, FAS, POLA1, KCTD7, CCNA1, CTBS, PARP3, PTK2B, TMEM256-PLSCR3, PIM3, ATP8B4, SLC15A1, AARS2, LIG1, NFATC4, H1-8, TERB1, USP19, ANKRD6, GSG1, SLC4A4, MKI67,
SLURP1, SH3PXD2B, MANBA, IL17C, CD274, SIN3B, MAEL, PLEKHA7, RRP7A, CCT2, TMTC2, ZBED11, MGRN1, ZNF449, SLC25A2, FPR2, CAMSAP3, PROK2, GRB10, CA10, PIEZO2, SCN3B, CENPB, GRAMD1C, SGK3,
MVB12A, KLF15, SYT2, CYP8B1, SEPTIN4, TNR, IRF9, NAT9, SIGMAR1, FEV, SETBP1, SPART, SPINK2, C1orf159, MPDU1, HK3, ERLIN1, TMEM130, IL1RAP, CTNND1, ARHGEF40, CSAD, GARIN5B, NRXN3, SLC30A8,
PAPLN, PPP1R14B, PRIMPOL, BAX, CSGALNACT1, ATP2B1, P2RX2, PAG1, TTC39C, RBX1, SQSTM1, ALYREF, PRR22, LIN52, UNK, TGM1, GMCL1, CLSTN1, B3GNT3, GRIK5, DCDC2C, SLC40A1, TAF9, VPS37D, SOAT2,
ADCY9, PNRC1, IGKV1OR2-108, ACOX3, COPB1, PEX10, RASSF7, MRM3, ADAD1, DMC1, ATXN1, PTK2, EPHA6, HAP1, AP3B2, CCR10, ST13, AKAP19, MTNR1A, UBAP1L, RGPD4, CARM1, EGR1, SYNDIG1L, PRR7,
HS3ST4, ACER3, SSBP3, ACVR2A, ARC, ZNF804B, ANKRD30BL, TSSK3, ISYNA1, CALB2, PXT1, ADHFE1, CRYGD, ERCC6L, DDX25, DRC11, TSSC4, FUT9, PTGS1, EIF4E3, SKIC3, NUP214, ERCC1, RAB4B, RASGRP1,
XYLB, LIMS2, CAPN12, MNS1, CAPG, CTNS, TMEM222, SPACA1, ATP12A, HOXD13, GOLGA5, SIRT7, PSMA8, IVD, BATF3, CEMIP2, IMP3, GSE1, STT3B, IRF2BP1, FOXI1, CDK17, TP53, HMGXB4, AUP1,
CHN2, C8G, MOB3B, TRGV2, EFEMP1, RBMS3, TM6SF1, PGS1, CD96, C3orf38, EMILIN2, ROBO4, INPP5B, DCAF15, IDI1, BTBD9, CDKN1C, GATAD2B, MKNK2, HSPA4L, REV1, CAV1, TENM4, VDAC3, ANXA2,
CHRNA5, DIRAS2, TDRD12, HOPX, GPR4, MAVS, PPT1, AMER3, DOLK, PGLS, SYTL2, CASTOR3P, CILK1, FN1, PCNA, DHPS, ATP4A, CRISPLD2, TRAF2, UNG, BTNL9, NPY1R, SLC2A6, STAT5B, RAB32,
PA2G4, ZPBP, TNFRSF11A, CTSG, RFX7, TIPE1, PRDX6, RBM26, C1orf174, PAPSS1, KLK10, PPP2R2C, MC5R, AIDA, SUSD6, CAMTA1, MN1, IFT122, SCARB2, TDRD6, GLRX2, IMMP2L, SIPA1L3, VAPB, TUBB4B,
MIF4GD, TOX3, B3GAT3, USP12, THUMPD2, SNRPD1, TLK2, NANS, PDX1, KLHL24, MICU2, CD19, PTPN12, C14orf119, CMPK1, EFR3B, HECTD1, YJEFN3, TRIO, FNIP2, KIZ, PRAP1, VGF, TRIM9, EDC4,
FAT4, TUBA3D, FAM135B, ADAMTS19, PCDHB3, YIPF7, DUSP5, MUS81, ARPC4-TTLL3, MGAT3, DGAT1, KCNT1, IFIT2, KBTBD4, FANK1, MROH6, CLCN3, PRDX5, ADAM11, KCNH4, NDUFAF8, TEX10, TNFRSF13B, MSTO1, HNRNPU,
SPIRE2, MRPS34, ETHE1, TRPV6, WDR26, LGR6, NTF3, SIRT5, APBA1, BHLHE40, DPY19L4, PDLIM1, OPA1, MCOLN1, FBXO36, KLHDC3, CRY2, WNT11, MIB1, FFAR2, YWHAB, MRPL58, KIF5A, NEK11, SERPINB8,
TCF4, GJD2, GFER, PHLDB1, KCNA1, SLC25A34, CAMSAP2, RNF215, SLC30A2, TRNAU1AP, BTBD3, MRPS16, PRKG1, SAG, ICAM5, ACP1, SPMIP9, ZFR, DOCK3, RBPMS, ARL4C, CELF5, CC2D1A, KLHDC2, MORF4L1,
RBFOX1, SPG21, RET, KIR3DL3, SCUBE2, XTBD1, YBEY, CFAP74, NLK, SNU13, ZNF202, ZYG11A, APTX, PCYOX1L, LZTR1, ATG3, FAM131B, TRIM58, MAT2B, ARMC6, NEK4, BEND4, YTHDF2, ALG2, TIAL1,
POLR3H, MYD88, NUDT4, RAVER1, ZNF263, NPAS2, PPP2R3B, CPQ, INPPL1, C4BPB, STXBP5L, POTEJ, NOC4L, IK, BFAR, FRMD5, LPIN3, NR3C2, ITGA7, RAET1G, MIOS, PTPN3, NLRP5, RNF157, KLLN,
ELL, MC1R, C5orf63, TAF1D, TVP23A, HSD17B1, SCX, NAA20, GRIN2D, SH3GL3, HAUS3, KCNK1, HACE1, RFC1, PAX7, PHF12, IGSF3, NPY2R, QRFPR, SMTN, BECN1, ARHGAP32, ARMH1, FBXO31, NCK1,
BICC1, B3GAT2, STARD3NL, AGO2, ENPP4, NENF, RIMBP2, SLC8A1, MPV17L, GTPBP1, BHMT2, LRRC20, DNAH1, MCM2, MGLL, ANO6, SKIC2, ADGRG4, DDX39B, BOLA3, C17orf75, MAPK7, STK24, SERPINB9, PPP5C,
SLC6A18, SLC39A9, CIPC, ANK3, RBM47, VSIR, AKIRIN1, TRIM2, TPTE, BSPRY, CNTLN, DHX30, BTBD2, TRAPPC2L, PRRC2B, OLFM2, MGAT4C, DNM1L, BCAR3, IL2RB, KLF10, FAM76A, PRRT2, SEC14L5, HEY2,
TNFAIP3, ZNF260, EEF2, HTATIP2, FAM120AOS, ACOT2, ZMAT3, TRAPPC9, CMBL, ITPKC, NOP14, GATM, IRAG2, KDM6B, ARHGAP1, CCDC175, NAGK, HMGN2, SEC61B, ASL, MT1H, MARVELD1, TRIM67, AUH, VAMP1,
DNAJA3, DIS3L, STIMATE, VPS26C, COPS5, COLEC11, GALNT2, LGI2, B3GALT5, SLC6A2, PAIP1, MYBL2, RNF121, TMEM176A, SDC3, KLK1, SMYD5, RFK, MOB2, RIPPLY3, PPP1R9B, TMEM247, BRAP, MRPS6, NRXN1,
AMDHD1, DENR, RNF149, CD200, GLB1L3, TAF4B, SPAG5, OLFML2B, CDKN3, ZNF765, ACD, PSMD3, ZFHX4, FAAH, DENND6B, FUCA1, NT5M, METTL1, AACS, ESRRG, CLASP1, TXNRD3, GAS2, CEP104, SRGAP3,
PLLP, RAB3GAP2, HSF4, SERGEF, TBC1D5, KIAA1755, MXRA8, EPB41L4B, ATP2A1, PEMT, ADAMTS13, ST3GAL4, MADD, SOAT1, PRR19, MAP2K7, PRAG1, ADCY1, ANKS1B, RPA1, KIF3C, KIF21B, SHROOM1, PKD1, SLC6A15,
PCDH9, TMEM128, B3GALNT2, RASL10B, GIGYF1, CHMP4A, C1QTNF9, RPUSD4, LMX1A, ALKBH7, AHNAK2, EXOSC7, CANT1, KLF16, PFDN2, RAB18, MCUB, TNFAIP2, RNF19A, ID4, CDH11, PANK4, TMED8, FOXN1, TGS1,
RPN1, CENPS, NUP62, MYO10, C17orf67, FOXL2NB, MTMR4, KIF16B, BACE1, ZNF821, TEP1, KCNS3, GTF2H3, MAGIX, NLE1, PSMD14, GMFB, PAICS, PRR5-ARHGAP8, SPATA16, HSPA12B, IL10RA, TMEM105, PDE4C, DCUN1D3,
FAM120A2P, PRKD2, SAR1A, SPTA1, OLA1, GPSM1, LTBP4, RNF208, CAST, CNPPD1, CDS2, KIF1C, PTPRN, CDYL, KANTR, PEX5L, INPP4B, ZNF71, TFAP2A, GIPC1, UNC79, SLC16A5, HERC3, RPL7A, IRX3,
CNPY1, HTR3A, ADGRE2, SACK1H, PSMB9, NHERF1, ZMIZ1, TRIP13, LGALS3BP, COL27A1, PDS5A, PLCB1, CEP57L1, IQSEC1, PTHLH, DNMT3B, PPID, MRTFA, DNAAF19, EXOC5, SLC6A3, APH1B, CEBPB, FBXO9, EFCAB13,
IST1, SGSH, TCIM, TIPARP, ALDH1B1, DNAJA1, UGCG, C2orf15, TMEM183A, RNF103, ZFP42, SPTBN1, GPR85, PYGB, HLX, SBF1, LSM3, MSRB3, TMEM184B, SNX2, MPHOSPH8, JAM3, TXNDC17, SHCBP1L, ZNF654,
KCNK3, TMEM235, NDUFV1, TLR5, SELENOS, CAMKK2, FOXJ1, NUDT10, GRIN2A, RBM34, FTSJ3, FBXW5, ZNF766, OR51G2, COXFA4L2, ANKRD36, HTD2, SH3PXD2A, ANKRD28, CACNA1I, RARRES1, MTDH, MAP3K7, FAM13B, NELFCD,
CH25H, CDC45, PLD1, SPNS3, POU2F2, PLXNA3, UBA1, MSANTD3, TOGARAM1, GFPT1, GNB3, CARS1, GPM6B, MAP2K5, CMTR2, ADGRL4, TRIM35, PAFAH1B2, AKAP8L, CRYGN, GLMP, PRKCSH, SUSD1, SESN3, ETF1,
JUNB, TMEM109, DCAF13, TUBGCP5, ZFYVE21, SLAIN2, TRIM28, HEMK2, EN2, SHISA6, CAMK4, JPT1, CHST9, WDR37, CCNJL, RNF2, TINCR, CREB3, IQSEC3, PEX26, ZNF326, WDR35, ZDHHC18, FKBP6, CELSR2,
FBXW8, LMNB2, RFX3, TMEM120B, NUDT1, OTOP1, IGFBP2, PTGR1, ASAH2B, PRKACA, TBCEL, EXOC2, ARV1, PKN2, EDIL3, SH2B3, LOC101059915, TOP3B, PRSS27, FBXO10, CELSR1, OSBPL2, FBXO22, SIDT2, GKAP1,
FAM81B, BTBD1, RIMS2, CUL9, TMEM190, MAFA, DDHD1, GADD45A, CC2D2B, RMI1, PLPBP, BAZ2B, GSDMC, HERPUD2, GLI3, TAS1R1, USP28, CATSPERT, TTF2, ANGEL2, CYP4F3, GPR161, MAD1L1, LRBA, TMCO1,
GCNT2, TBPL1, FAM222B, SLCO5A1, KCNN1, TRIM25, BTBD6, ABCG2, TXLNA, ATRIP, NOVA1, GRAMD1B, FAM3A, TUBGCP4, LPL, CEP43, TPRA1, ACSBG2, NOX4, ZNF517, GIMAP7, BRPF1, KREMEN1, NDRG1, GATA2,
BCL3, C11orf96, CAPN14, ALMS1, GNPDA1, RGS20, ALDH1A3, GEMIN5, RABL2B, POLR3C, ASXL2, LSS, NNMT, MPC1, AK4, ARHGAP8, HADH, RCC2, AP4M1, SYNPO, SLC25A25, HILPDA, ACTN4, ARHGAP45, PRRT1,
TIRAP, COL2A1, GNAZ, PLXNA4, NT5C1A, PHACTR2, THOP1, SDR42E1, KCNIP1, USP35, DYNC1I1, DNASE1, FDXR, SDHAF3, ZDHHC15, IGDCC4, SLC8A2, SLC45A1, S100A10, MBNL1, HDAC6, HSD17B8, SPATA7, PHF20L1, NFE2L3,
FNBP1L, MGAT5B, ITFG1, ZNF423, RUNX3, RRP1B, TMEM123, AREG, TICAM1, MATN3, PRSS56, FCN3, TRAPPC3, MLST8, PER2, ARHGEF17, C1GALT1, VEGFC, TRAM1, RIN1, CIAO1, SNTG1, XKR6, ETV4, MIR1915HG,
FLVCR1, PIWIL4, RHOT1, DUS1L, LIFR, FADS3, GGT1, HNRNPDL, ECRG4, AGPAT2, CPSF2, VPS33A, CYP27C1, DYRK1B, B4GALNT3, DUOX1, SLC18B1, TBC1D17, AZGP1, SELENOO, EHD4, GEMIN8, IL4I1, TMCC1, HACD2,
WASHC2C, VASH2, WDR72, CBARP, SIGLEC8, RGS17, TUT7, SPATS1, CAPN1, AGPAT1, TMEM132E, ITPRID2, CBY1, FGFR1OP2, NOP53, WIZ, TBCD, NUDT14, TSC1, APBB2, PCNX4, RERG, CSNK1E, RPS10-NUDT3, C6orf120,
NME1, MT-ND2, SLC12A4, GDI2, C1QTNF6, RIPOR2, CROCC2, ZNF16, TBX3, ECI2, SACK1G, KAZALD1, COL18A1, LRRC23, STK25, FAR1, ARHGAP44, VAX1, ZNF302, C3orf85, SH3YL1, CDK14, RPH3AL, AP5B1, ORAI1,
RMDN2, PIP4P2, SLC37A3, ALOX12, CPA1, WAC, KCNJ14, DDX51, HPF1, ZNF696, WIPI2, COL1A1, SPSB3, CD37, MED29, TMEM243, BCAS3, ZBTB20, ZNF682, ASIC4, IRX4, PHLDA1, P2RX4, GLIPR1L1, NEBL,
ACSF2, POLE2, E2F7, CDC42BPG, PUS1, SYNM, BCAT2, PUF60, PHF24, LTA, PTPDC1, DIAPH1, ANKMY1, ZNF7, PLEKHJ1, FAM120B, POTED, MT-ND5, ORC6, KIF1A, PPP3CC, VPS37B, MANF, OSBPL3, IDUA,
SLC36A1, CLDN6, TMEM266, TGM6, BCORL1, SLC6A12, SOCS3, ZNF740, TMEM260, PNMA8A, STAB1, TBR1, FGD4, UBE2D4, C11orf91, SULT4A1, PRXL2C, FAU, ARX, REM1, ERCC4, GPRIN2, GNG12, NUDT3, FOXK2,
CCDC3, OSBP, PPM1L, GGH, C13orf46, FOXO3, FLNB, NACAD, SLFN13, SLC39A1, PALM, SURF6, HOXB3, F2RL3, POMGNT2, CIRBP, SLC25A43, PGK1, ESRP2, RIOK3, TKTL2, HGD, DNAJA2, APP, VPS4A,
CORO7, CKM, IFRD1, GRM2, LONP1, MALSU1, ZSWIM9, PSME1, TMEM269, SRSF2, PTPN7, TENT4A, NCOA1, VAX2, PRKD1, NPRL3, AIG1, CACNA1A, SOX10, COX6A1, ATCAY, RD3, SMIM22, C9orf78, SYNPR,
RNF24, ABHD14A, ZNF559, NDUFS8, OSMR, FOXR1, SGCD, CIC, SLC66A1LP, VPS18, PIGG, NGF, RING1, LDLRAD4, TRMT9B, TXNDC5, RGS19, PAK6, SPX, FNDC5, C12orf42, PELI2, FRMD4B, LRRC74B, PRCD,
RBBP6, CLHC1, TBL3, EPHA8, THYN1, LRRC3, GTF2F2, HDAC11, PRRG4, RPL29, ATG4B, KCNQ5, DCUN1D1, PTMA, PHAX, BRINP3, GRIP2, SH2D3C, OGDHL, TSPAN9, UBXN10, ADAMTSL4, EPHX2, SHARPIN, TNFRSF18,
B3GNT5, KCTD13, GLIPR2, SCNN1G, SERF2, CNTN4, CADM4, ZDBF2, DLK1, PDXK, TNNI2, TLN1, DLK2, CLMP, DENND5B, ASIC3, C10orf105, NCALD, NTAN1, DHRS3, AKAIN1, ARPP21, HPS1, PHF5A, PIGT,
FBXL18, NHP2, DOP1B, SLX9, ISM1, POLR2A, PREP, COL4A1, C2orf76, RPL7, SET, MYO6, HELT, SORBS3, GFRA1, COL6A3, TMCO4, RASL12, ZFP69B, PDGFD, TBCB, RELA, AFF1, CPAMD8, TMEM165,
SYT6, LEPR, IGFLR1, POLR2L, NOC2L, IGF2BP2, SGIP1, SP5, CCDC149, POFUT2, TPD52, UNC93B1, SIGLEC1, CYP46A1, DNAJC18, ARRDC2, ZC3H14, GOT2, KLHDC1, LPGAT1, SRRT, NDST3, ABCA5, TUBB2B, ACAT1,
NFATC1, FOS, HLF, C1orf216, ZIC3, F3, MCM7, DECR2, NEK5, DERA, PRSS21, ELF1, KIFC3, NLGN2, OPN1LW, CYP2W1, CLXN, PPP1R37, GJB6, DNAH7, RAD52, TMEM141, SEC11C, BZW1, PARM1,
PEG10, LRP5, LMO2, GNA11, GRM1, PLK1, DNPEP, HMGB2, SDF2L1, NXT1, SLC7A2, PRTG, ZNF575, GCN1, LYPD3, EIF2B5, DLX6, EOGT, UGT8, TMEM170A, DEFB124, RHOT2, HNRNPM, DGKI, C10orf53,
DARS1, ZNF445, LAMTOR2, CACNA1G, PLS1, GRINA, ROMO1, RPS6KA3, TTN, MT1X, CCDC28B, HRCT1, TRIP6, ZHX1-C8orf76, TUBA4A, TOM1, CARS2, CFAP144, DSG2, KHK, EFNB2, UBE2K, PPP2R5A, CYP4V2, ABHD1,
LIG4, DENND2A, STIM1, PDCL2, CTSF, CAP1, NFYB, ACSS3, EXOSC3, GATD3B, SRCAP, SUPT4H1, MAGI1, SLC38A2, PLCD4, FEZF1, DPEP1, ALOX5, REC8, POLR2D, NAXE, AMPD2, KCTD9, EPS8L2, SNCG,
REXO5, GDI1, BRI3, SRPK3, RPS17, ADGRB1, CDON, AAAS, CD9, URB1, DHFR, CKS2, CHP1, SEPTIN2, LTBP1, TMEM70, POU2AF1, TMEM265, GCC1, GJB2, MNX1, EMD, DHX32, CDKN2B, STRADA,
MT-ND4, ECHS1, ANAPC13, RTEL1-TNFRSF6B, TMEM179, FAM217B, AGAP1, LSM6, FAIM2, LHX6, HSD17B4, DHCR24, SERTM1, MRI1, ARMC7, STRADB, TSPAN3, FAM185A, MESP2, AGPAT5, PARD3, PPFIBP2, ADAMTS7, FA2H, MPV17L2,
FLCN, MAN2C1, IFT46, ADORA2A, EIF3A, U2SURP, PYURF, ZDHHC11, C5, LDHD, FOXA2, LOX, ID1, SLC4A2, RNF175, MAN1B1, BDKRB2, ZNF398, CAMKMT, GAB1, C3orf62, PITPNM1, CNOT10, NACC2, MST1R,
MRPL14, MFAP2, TRAK1, CENPS-CORT, TBX1, PROSER3, KDM1A, SCHIP1, PRKAR2A, YIPF2, HMCN1, GALNT16, ERVK3-1, H2BC11, PIWIL2, TMEM11, PLEKHG6, IL16, TXNL4A, SMAP2, AMIGO1, NT5DC2, MEAF6, PFKFB3, MROH1,
PAQR4, ENTPD3, PRELID3A, GPC4, GPR137B, SOS1, TNFRSF10A, GRIK3, GRIN2B, CD59, DNAL1, NFKBIB, IMPDH2, PLCD3, VLDLR, CIB4, IGDCC3, C12orf56, ASPHD1, HGFAC, DOCK2, GPR137, ZNF180, H4C1, FIRRM,
FAM161A, UQCR11, FRMD4A, SVOP, SAMTOR, ATIC, CYB5R1, MAPK8IP3, BLACE, SELENOM, AKR7L, CCER2, PRDM5, LRRC42, SGSM3, LEFTY2, QPRT, AMIGO2, KCNG2, LSM14A, ERCC8, FAM78B, ERCC6L2, SPHK1, CACNB2,
SMIM19, FJX1, BCL2L1, CNBP, CDH20, LLGL1, HTR7, WDR83OS, CRTAC1, ZNF100, PACS1, TRMT61A, NIPA1, CBFA2T2, PALLD, STC2, MAGI2, LZIC, HOOK2, SDCBP, NPFFR2, GID4, FZD5, KRT5, FLT1,
FIGLA, CCDC47, SLC35E2A, VAC14, TOR1B, NLRP11, OBSCN, ITGAV, MT-CO3, LCN12, MYO5B, DESI1, GNG4, BMAL1, MAPK12, CRLF1, KDM4B, ARHGAP9, NMD3, GPER1, COA6, GABBR1, GMEB1, GLS2, DUS3L,
TBX15, TRIL, IRF4, GTPBP6, PIH1D1, TTC22, KNDC1, CRIPTO, MKNK1, RNF8, CTU2, SDHD, FOLH1, FLNA, SHISAL2B, CTNND2, PAF1, OVCA2, ZNF711, EPHX1, INPP4A, SYPL1, CLPX, MYH7B, NAT10,
LSM12, CNKSR3, PAX3, JDP2, UBTF, KSR1, OPRK1, RBM48, HOXB6, YPEL5, TSNAXIP1, USP30, NF2, SPMIP8, DGKQ, PTPN9, LAMB3, RHNO1, JARID2, GP6, SLC34A3, ISG20L2, SERTAD2, GCGR, RFX2,
MUC1, ACCS, PRKRIP1, CNTN5, PRLR, TIMM22, EFCAB7, SLC5A6, ZAR1L, AK2, ZFY, TTBK2, SOWAHB, SSBP2, KCTD8, ZNF763, ZNF343, PDE9A, IL17B, NEIL2, CCDC43, NAA35, PSG2, KIF3A, ABITRAM,
GCA, ANKRD27, WDR31, CUBN, GNPAT, ZBBX, RTKN, STX4, SAYSD1, MAD2L2, PLEKHM1, LNPK, SEMA6A, SLC38A1, CATSPERQ, IRAK3, ZNF672, CBX5, GMFG, ROR2, PPP2R1B, OC90, UHRF2, SOHLH2, CTSE,
WWC2, AFDN, IFFO1, PDE3A, WBP4, TAF6L, KDM3A, KCTD19, METAP1, BARHL2, ACTR3B, CHST10, ZNF541, MCTP2, ZNF75D, TMEM132B, DAAM2, COL24A1, CLN6, SPAG16, TMBIM1, MRPL16, SLC39A10, ITGA5, GIT1,
KRTAP8-1, RASD1, MTX2, PCYT1A, CAT, SLC39A7, KDM3B, GADL1, SLC23A2, USP14, CCT7, COL17A1, MAPK15, MRPL9, PRXL2B, SGSM1, JMJD6, ZNF75A, DHX9, RAB24, KCNH1, CIB2, SLF2, FRMPD1, POLD3,
CIITA, ONECUT2, CARD14, TPCN1, CAMK2N1, TECPR2, CARD11, BIVM, TUBA8, H1-4, BGLAP, CYB5D2, ANKRD33B, AFG1L, RSPO3, THBS2, TMEM200C, B3GNT2, NDUFAF1, ENTPD6, TMEM131, IQGAP2, FAM199X, ITGB7, TBC1D32,
SHISA5, YPEL3, TOX2, VASH1, PAH, RNF170, UBC, LRP8, DONSON, KCNJ3, PCID2, MYCBPAP, UBTD1, COL5A3, WDR91, RUBCN, KCNF1, MOB4, UHMK1, HDGF, CD79B, LBX1, C1orf53, PTDSS2, ADAM8,
SPAG6, GEMIN7, BMP7, FADS2, ABHD17A, SAMD14, ARHGEF4, INSM2, MOS, CHD7, USF2, PDIA6, PRUNE2, BMP8B, FAM169A, NOTCH1, DRC9, PDCD2, PLEC, FZD4, MYO1E, DCTPP1, LATS1, SLC35F4, MEA1,
RGL3, RNF214, TIMP3, SPAAR, HOXC8, MAPK14, KCNH3, AGTR1, DIS3L2, NEK8, PDE2A, LHFPL4, PTMS, CPXCR1, SLC13A4, TSTD2, SMARCA1, RAB12, DDX50, HBM, DAZL, HCRTR1, NIFK, WNT3, FRG1,
MAU2, SNAPC1, PRELID2, ANK1, ZBED4, OVGP1, CABIN1, EHD2, LRRC43, NDE1, EGFL7, SRSF8, NANOGP8, UROD, ZNF177, SPRING, PHKG1, RARG, REXO2, KIF19, FBXL20, CHRDL2, RTN4RL2, FLNC, BCKDHB,
TMTC4, ZNF594, NOL10, PALS1, PPP1R27, IL17D, UBALD1, LRRD1, ALDH4A1, PDIA5, PSORS1C1, IL40, BUD23, N4BP1, RAB35, ZBTB46, GRPEL2, GLP1R, RPS6KA2, C6orf62, NUDT18, GPC1, GPSM3, GCFC2, EIF4EBP1,
RPL37, WNT9B, SPRYD7, PSMD11, RIC3, ARHGAP6, SLC68A1, WASHC2A, WHRN, ETV3, F12, PYGM, RASSF3, MECP2, IHH, TMEM220, GALNT9, ZNF846, NINJ1, CBLN1, GPR63, CPSF4, THRB, TRIOBP, NSD1,
RBKS, ADSL, MGA, MOB3A, GLUL, MIMS2, ADD1, CBX4, RRM2B, SLC25A42, PODNL1, ANGPTL6, ME2, CAPZA1, OBSCN-AS1, LCA5L, SLC52A2, SLC36A4, COX4I1, MARCKSL1, SPO11, PYCARD, NCAPG2, NPHS2, ANKRD40,
IDE, PIMREG, PREPL, MRPL40, SPDYA, ABHD17B, RITA1, NXPE3, ADGRD2, NEURL4, HYOU1, PPL, NEIL1, DOC2A, CSNK2A1, DDX49, MRPL12, SLC25A30, KRT7, ARID1A, PCGF6, BTG4, ST6GAL2, H2BC4, COCH,
PSAP, CNN2, LAMA1, PCNP, LMNTD2, GJA4, KRT80, MRPS30, ATG10, TTC9C, ENO2, FAM171B, TOM1L1, MBTD1, ZFP90, NFIL3, BAP1, PLXNA1, NUBP1, IPO5, MRPL21, CPZ, HES4, ENTREP2, ZSWIM7,
ALDH3B1, EFR3A, GTF2B, PCBP1, USH1G, KLHL42, PGR, CAPNS1, CTXN1, WHR1, AKAP13, PON2, DLGAP1, ADD3, CNIH2, OXGR1, CD47, EIF4A2, EMX1, DBH, ADA, AADACL4, ACBD4, ATP9B, GOLT1A,
SMAD3, PALS2, SUPT6H, PLA2G15, AXIN1, IFT54, GPAA1, RBPJL, RHBG, WFDC3, MRPS35, MCAM, ACOT9, ZMYM4, POLN, KRTCAP3, LSM14B, DGKK, GPR3, HAS1, DCLK3, FBXO24, ANKRD20A4P, HECW1, KMT2D,
LCN6, SSC4D, MT-ND1, RIMS1, NRBF2, SVEP1, CCDC117, MCCC1, PGAP4, SLC24A4, PMS1, PLPPR2, CLMB, STMP1, GALNT18, UBE2G2, SETX, YTHDF1, MED15, FAM220A, APBB1IP, ATAD3B, CRLF3, ERC2, FAM240C,
ANKRD24, SLC6A8, HS3ST1, PARVA, USP25, BIRC6, COMMD6, FOXM1, TLK1, BMPR2, EEF1AKMT3, BCAP29, THBS3, FLOT2, DOCK10, LMO7, ATP11A, RPUSD1, NDUFV3, DCP1B, ACADSB, FANCE, ATP5F1D, CCNI, CDK13,
SUN1, PHKB, ATP8B3, GSDMD, ABHD10, TMEM187, IL37, TMEM242, DRC1, THNSL1, HS3ST3A1, BRMS1L, TCF7L2, SEMA4D, TBC1D30, KCNC2, FGD3, WDR33, C17orf58, TTYH1, SOCS6, STXBP1, TCF24, SEC22A, PRDX4,
HCST, SCN9A, KCNE3, SRPK2, OLFML2A, ZNF688, KMT5A, UIMC1, CPNE2, MIB2, C9orf43, SH3GL1, TNFRSF19, SLC14A2, CDK19, MALL, TSPAN18, ZNF556, VPS28, CD58, NFE2L1, SLC7A9, SNAPC2, NEMP2, NOC3L,
SLC5A3, GCSH, RANBP9, PRKAB1, DNAJB11, TRMT2A, RHBDL3, RAB23, ANKAR, TENT5A, SLC1A1, TIMELESS, TMEM121B, MYLK, CPNE7, SOCS2, DLD, P4HA3, HSPB1, CNDP1, MASTL, MAFF, TECR, CXCL6, FGF19,
SSR1, PDPN, TK2, TUBGCP3, MCHR1, LY6G5B, FOXO1, NFKB1, YME1L1, ORAI3, AAMDC, KLC1, AJAP1, GUCY1B1, FFAR1, SMARCE1, SAXO1, PDE4B, AFG3L2, ARID2, MAPK6, TRMT44, TMEM14A, LDHAL6B, BCL7B,
NEMF, CDC25A, BBLN, RNF187, VIPAS39, KIN, GNAT1, EPDR1, EXOC7, ESRRA, RIMS4, PDZD2, ARL6IP4, MT1M, KLHL23, EFHD2, STARD3, TMEM63A, ATP6V1B2, SLC16A9, PARP12, SPANXB1, SLC35F2, VPS11, CLIP1,
DLEC1, LRRC34, ZC3H12C, SAE1, MZT2A, FAM161B, ZZEF1, CDH4, ZBTB24, DTX3L, TMEM177, CDH22, CR1, MARK3, NRBP2, TTC34, FBXO2, SLC35G1, GOLGA8B, ADARB1, GFI1B, ORC5, MAP1LC3B, FZR1, BSG,
NT5DC1, ERCC3, PDK4, TUBB, SAC3D1, UBA2, GRK6, BAIAP2, GOLGA6L7, KLRC4, OAS3, PTOV1, SERHL2, ATG7, NTF4, BBOX1, PLIN4, DDX55, SHISA4, NIBAN2, PJA2, EREG, SEC14L4, NGDN, SERP2,
COPE, IFNGR2, PRSS23, POP7, RAB22A, LHX4, SMIM8, USP34, SATB2, KCNQ1, PFKL, ANXA5, ZDHHC23, DNAJC11, COX14, SLC2A5, LRP6, CNIH3, PIGU, TNFRSF14, APOL3, RFX4, GLCE, RUNX1, PIGS,
RESP18, FANCI, SENP3, UBE2R2, ZNF668, RIOX1, RNF207, CREBRF, DDB1, SERPINB1, IKBKB, ZNF280D, MAN2B1, PRKAA2, HCN3, YEATS4, PPIL2, ARMC5, CA2, RNH1, SHD, SASH1, ING3, MCRIP2, EHBP1L1,
SLC22A31, CD70, DTWD1, PDLIM2, NAA10, ALDH2, SUFU, IGHV3-21, PCDHAC1, SNRK, ARHGEF19, ESAM, POLR3D, OMP, GPRIN1, AP2B1, ANKRD60, QSER1, LATS2, C1orf94, ZNF804A, EGR3, HIP1, C4orf36, MYL12A,
HCFC2, PPA1, CC2D1B, ICAM1, JAK1, DMRT3, MON1B, RPL27A, ABHD17C, SULT1A1, NOTUM, ZNF567, AP3S1, SDR9C7, CSGALNACT2, ARL5A, ALKAL2, SCAF8, TRIM36, DKKL1, COL11A2, CCNO, CLK1, RAN, SNX10,
CDV3, ICA1, CDNF, MFSD1, PGAP6, HEG1, CDC42SE1, DEF8, BBS7, LRRC14, KDF1, ATP6V1A, PLCB3, LSM2, XPO7, LRRN2, ALKBH3, SIGLEC14, CPVL, CLPTM1L, NCOA6, IGHD3-9, CRNKL1, EFHC1, SMAD4,
SPMIP4, PRKAR1B, SKIC8, ATP6V0E2, UACA, ZZZ3, INTS1, CDHR1, TRIM56, WDR11, MLLT10, LEF1, MYC, CCNP, CSPG5, CALM1, HIVEP1, OPCML, SARS2, KIF25, NTN1, KIF11, PRMT8, SH2B2, PPIL4,
PROSER1, HEMK1, MATCAP2, GASK1A, TMEM213, ACBD5, NEUROG3, CLDN11, KRABD3, PBX1, SEMA3F, LKAAEAR1, CD24, FKBP1B, PRTFDC1, KLK4, SLC24A3, LMNB1, ATP6V1E2, AQP4, CTDSP1, MT-ATP6, GRHL2, PPP2R5D, CLPTM1,
ACRBP, RMDN3, ACSL1, LOC400499, ZNF200, MSH5, SERPINB2, EPHX3, CLBA1, NXN, EPOR, RAD23B, PPP1R16A, SLC30A1, TMEM39B, EPHA2, AKR1C4, CCT4, ARPC1A, CRYM, CENPE, PIP4K2B, QKI, BHLHE41, ACTG1,
HOXB5, ATP10A, HNRNPH1, OSBPL5, VPS37C, SLC16A12, KIAA0753, MORC2, BNC1, CTCFL, FANCA, ANKDD1B, CPSF1, PANX1, COX6C, TTPA, CLYBL, DBP, CNBD2, UCKL1, C15orf61, RNF44, POTEE, LRRC32, PWWP3A,
LZTFL1, MRPL49, EPN2, CAMK2D, ETV7, MIA3, HM13, EMC8, NELFB, UPK3A, NETO1, IGF1R, CARMIL1, SLCO4C1, SLC25A36, WDR53, ARHGEF25, POMGNT1, SPRTN, NDNF, FAM107A, TNNT1, UBAP2, ZNF699, FBXO5,
PPP1R3G, RAB39A, SOX9, DRC8, PRRC1, ROPN1L, ALG6, TMED9, EXOSC4, PKD1L2, PDZD8, UBR1, ACKR3, SMARCB1, PCSK7, PAOX, CLN3, RPS2, HOXD3, FKBP1A, MLNR, SIM1, TTLL4, EPHB1, LRWD1,
PNMA3
